Structure: primary islet
Species: Danio rerio
Database: Alliance of Genome Resources curated wild-type expression
Description: The primary islet is the first islet to develop.
Identifier: ZFA:0005754
Synonyms: principal islet
Parent terms: is a islet
Aspect: zebrafish anatomy

Genes expressed here (9):
- fhl1b (four and a half LIM domains 1b): (Larval:Protruding-mouth, RT-PCR) PMID:26845333
- foxa2 (forkhead box A2): (Pharyngula:Prim-5, RNA in situ) PMID:12618131; (Segmentation:20-25 somites, RNA in situ) PMID:12618131; 2 more
- hhex (hematopoietically expressed homeobox): (Pharyngula:Prim-15, RNA in situ) PMID:12618131; (Segmentation:14-19 somites, RNA in situ) PMID:12618131; 3 more
- ins (preproinsulin): (Pharyngula:Prim-5, RNA in situ) PMID:15063174; (Segmentation:20-25 somites, RNA in situ) PMID:15063174; 1 more
- isl1a (ISL LIM homeobox 1a): (Segmentation:20-25 somites, RNA in situ) PMID:15063174
- mnx1 (motor neuron and pancreas homeobox 1): (Segmentation:20-25 somites, RNA in situ) PMID:15063174
- neurod1 (neuronal differentiation 1): (Larval:Protruding-mouth, RNA in situ) PMID:26845333
- pdx1 (pancreatic and duodenal homeobox 1): (Pharyngula:Prim-15, RNA in situ) PMID:12618131; (Hatching:Long-pec, RNA in situ) PMID:26658317; 5 more
- tcf7l2 (transcription factor 7 like 2): (Larval:Days 7-13, RNA in situ) PMID:28851992
